microRNA set: fibronectin binding
Species: Homo sapiens
Database: miEAA, miRPathDB GO Molecular function mature

microRNAs (6):
- hsa-miR-199a-3p
- hsa-miR-29a-3p
- hsa-miR-145-5p
- hsa-miR-598-5p
- hsa-miR-199b-3p
- hsa-miR-199a-5p
